regulation of RNA splicing
Drosophila melanogaster, Gene Ontology annotations

Any process that modulates the frequency, rate or extent of RNA splicing, the process of removing sections of the primary RNA transcript to remove sequences not present in the mature form of the RNA and joining the remaining sections to form the mature form of the RNA.

Identifier: GO:0043484
Parent terms: is a regulation of gene expression; is a regulation of primary metabolic process
Regulates: regulates RNA splicing
Child terms with annotated genes: negative regulation of RNA splicing (7); positive regulation of RNA splicing (5); regulation of mRNA splicing, via spliceosome (99)
Aspect: biological process
Evidence codes: IBA biological aspect of ancestor; IDA direct assay; IMP mutant phenotype; ISS sequence or structural similarity

Genes annotated directly (6):
- Parg (Poly(ADP-ribose) glycohydrolase): involved in, IMP PMID:19346337
- Ire1 (Inositol-requiring enzyme-1): involved in, IDA PMID:17266933
- fus (fusilli): involved in, IDA PMID:19285943; IBA
- snRNP-U1-70K (small ribonucleoprotein particle U1 subunit 70K): involved in, ISS
- mdlc (midlife crisis): involved in, IDA PMID:24026126
- Parp1 (Poly-(ADP-ribose) polymerase 1): involved in, IMP PMID:19346337

Genes annotated directly: involved in, IBA (6):
- CG7879 (uncharacterized protein)
- Doa (Darkener of apricot)
- glo (glorund)
- heph (hephaestus)
- mbl (muscleblind)
- sm (smooth)

Further genes annotated to more specific terms (99):
- CG10445 (uncharacterized protein)
- nsr (novel spermatogenesis regulator)
- qkr58E-2 (quaking related 58E-2)
- Flacc (Fl(2)d-associated complex component)
- snf (sans fille)
- HnRNP-K (Heterogeneous nuclear ribonucleoprotein K)
- Spf30 (Splicing factor 30)
- CG3927 (uncharacterized protein)
- Prp16 (pre-mRNA processing factor 16)
- sqd (squid)
- B52 (B52)
- Hel25E (Helicase at 25E)
- CG2926 (uncharacterized protein)
- Spf45 (Spf45)
- U2af38 (U2 small nuclear riboprotein auxiliary factor 38)
- Prp39 (pre-mRNA processing factor 39)
- Psi (P-element somatic inhibitor)
- Rbfox1 (RNA-binding Fox protein 1)
- nito (spenito)
- qkr58E-3 (quaking related 58E-3)
- CG14641 (uncharacterized protein)
- LSm-4 (Like Sm protein 4)
- CG11360 (uncharacterized protein)
- Sf3a1 (Splicing factor 3a subunit 1)
- Saf-B (Scaffold attachment factor B)
- Rbp1 (RNA-binding protein 1)
- Rox8 (Rox8)
- bru1 (bruno 1)
- snRNP-U1-C (small ribonucleoprotein particle U1 subunit C)
- SF2 (Splicing factor 2)
- qkr54B (quaking related 54B)
- hfp (half pint)
- Prp5 (pre-mRNA processing factor 5)
- U2af50 (U2 small nuclear riboprotein auxiliary factor 50)
- Hrb27C (Heterogeneous nuclear ribonucleoprotein at 27C)
- lark (lark)
- CG6999 (uncharacterized protein)
- Prp6 (pre-mRNA processing factor 6)
- salm (spalt major)
- barc (barricade)
- vir (virilizer)
- Mettl3 (Methyltransferase like 3)
- Sxl (Sex lethal)
- Dbp45A (DEAD box protein 45A)
- ssx (sister-of-Sex-lethal)
- Srrm1 (Serine-arginine repetitive matrix 1)
- how (held out wings)
- bru3 (bruno 3)
- CG4021 (uncharacterized protein)
- CG4119 (uncharacterized protein)
- CG34354 (uncharacterized protein)
- asf1 (anti-silencing factor 1)
- Hakai (hakai)
- tra2 (transformer 2)
- CG14230 (uncharacterized protein)
- mub (mushroom-body expressed)
- ps (pasilla)
- LS2 (Large Subunit 2)
- tst (twister)
- obe (obelus)
- Pitslre (pitslre)
- Pep (Protein on ecdysone puffs)
- maca (maca)
- Rbp1-like (Rbp1-like)
- SC35 (SR family splicing factor SC35)
- Srp54 (Splicing regulatory protein 54)
- Hrb98DE (Heterogeneous nuclear ribonucleoprotein at 98DE)
- TBPH (TAR DNA-binding protein-43 homolog)
- eIF4A (eukaryotic translation initiation factor 4A)
- fand (fandango)
- CG15747 (uncharacterized protein)
- Rm62 (Rm62)
- CG10384 (uncharacterized protein)
- mod (modulo)
- dom (domino)
- Tnpo-SR (Transportin-Serine/Arginine rich)
- Ythdc1 (YTH domain containing 1)
- qkr58E-1 (quaking related 58E-1)
- Mettl14 (Methyltransferase like 14)
- Lsm11 (Lsm11)
- Prp19 (Pre-RNA processing factor 19)
- pps (protein partner of snf)
- Son (Son RNA binding protein)
- BI-1 (Bax Inhibitor-1)
- x16 (x16 splicing factor)
- pea (peanuts)
- trv (trivet)
- CG10418 (uncharacterized protein)
- Rsf1 (Repressor splicing factor 1)
- crn (crooked neck)
- Rrp5 (Ribosomal RNA Processing 5)
- Hrb87F (Heterogeneous nuclear ribonucleoprotein at 87F)
- CG11454 (uncharacterized protein)
- bru2 (bruno 2)
- Caper (caper)
- Brr2 (Brr2 U5 snRNP complex subunit)
- fl(2)d (female lethal d)
- CG4896 (uncharacterized protein)
- Cpsf6 (Cleavage and polyadenylation specific factor 6)
